Cell type: Mesenchymal cells, Molars
Species: Mus musculus
Database: singleCellBase
Subtypes: Cluster 0; Cluster 2; Cluster 3
Papers: Stem cell contributions to cementoblast differentiation in healthy periodontal ligament and periodontitis
Tissue: Molars

Markers, PMID 33038290 (2):
Fgfr3 Postn

Markers, PMID 33038290 (3):
Ibsp, Bglap, Dmp1

Markers, PMID 33038290 (2):
Apod, Ccl11
